Organism: Homo sapiens
Source: Enrichr library Rummagene signatures
Set type: gene sets mined from supplementary tables of open-access papers
Resource: https://rummagene.com/

Labelled down (195):
AARSD1, ABCC8, ACTC1, ACTG2, ADAMTS19, AKR1B10, AKR1B15, ANGPTL4, ANO4, APLN, ARHGDIG, ATP13A5, ATP6V1C2, BEX1, BEX2, BMPR1B, BRINP1, CA10, CA8, CAMK2B, CCDC13, CCDC169, CCDC60, CD300LD, CDH12,
CDH19, CDH4, CDH8, CDKL2, CEL, CES1, CES1P1, CGB1, CGB2, CGB3, CGB5, CGB7, CGB8, CLCNKA, CLCNKB, CLGN, CLVS2, CMTM5, CNN1, COL11A1, COL9A1, CPA1, CPLX3, CPNE4, CRHR1,
CRISP3, CRLF1, CRTAC1, CRYM, CWH43, DAB1, DAPL1, DCX, DHRS2, DLK1, DLX3, DNAJC22, DPP10, EMX2, EPHA5, FABP7, FAM135B, FAM156A, FAM156B, FAM162B, FGF14, FOXD3, FRMPD1, FXYD2, FXYD4,
GAS2, GLYAT, GP1BB, GPR12, GRIA2, GRM7, GSTT2, GSTT2B, HHATL, HSD11B2, HYAL4, IGSF1, IL17B, INHBA, ITLN1, ITLN2, KCNA1, KCNJ16, KLK1, KLK15, KLK4, KNDC1, KRT81, KRTAP3-3, KRTAP5-10,
KRTAP5-2, KRTAP5-4, KRTAP5-7, KRTAP5-8, KY, LGI3, LGR6, LHB, LINC02210-CRHR1, LMAN1L, LRATD1, LRP1B, LRRTM4, LYPD1, MAT1A, MDGA2, MKX, MRGPRX2, MRGPRX3, MT3, MTUS2, MYH11, MYOC, MYOZ1, NALCN,
NECAB1, NECAB2, NKAIN3, NOS1, NPAS4, NTF3, NWD1, NXF3, NXPH4, OGDHL, OPCML, OR7A10, OR7A17, OSR1, PCDH10, PCSK1N, PLA2G4F, PLPP4, PLPPR1, POU2AF2, PPP1R14A, PTGES3L-AARSD1, RBFOX1, RBM24, RFX6,
RHCG, RIMS4, RTL1, RXRG, SAMD5, SCGB3A1, SCNN1B, SCNN1G, SCRG1, SCUBE1, SHC4, SHISA9, SLC10A4, SLC26A9, SLC30A2, SLC39A2, SLC5A7, SLC6A15, SLC6A17, SLC9A3, SOX2, SPEG, SPINK6, SPINK7, STAC2,
STK32A, SYT13, SYT9, TAC1, TBX22, TCEAL5, TCP11X2, TG, TLCD3B, TLL2, TMEM253, TMEM59L, TMEM72, TRIM50, TRIM9, UNC13C, VWA5B1, WFDC1, WIF1, ZAR1

Gene set: PMC8291032-Table 3.Xlsx-Class4Vs1 down-Unnamed 0
Study: PMC8291032
